Set: ferrous chloride
Species: Homo sapiens
Database: Harmonizome dataset CTD Gene-Chemical Interactions
Link: http://ctdbase.org/detail.go?type=chem&acc=C029451
Set type: chemical
Association: gene-chemical associations by manual literature curation
Measurement: association by literature curation

Genes (17):
- ACP5 (acid phosphatase 5, tartrate resistant)
- CCNB1 (cyclin B1)
- CHEK1 (checkpoint kinase 1)
- FOSL1 (FOS like 1, AP-1 transcription factor subunit)
- HELLS (helicase, lymphoid specific)
- HIF1A (hypoxia inducible factor 1 subunit alpha)
- IL33R (interleukin 33 receptor)
- JUN (Jun proto-oncogene, AP-1 transcription factor subunit)
- MCM3 (minichromosome maintenance complex component 3)
- P4HTM (prolyl 4-hydroxylase, transmembrane)
- PHEX (phosphate regulating endopeptidase X-linked)
- PIK3R5 (phosphoinositide-3-kinase regulatory subunit 5)
- RAD51AP1 (RAD51 associated protein 1)
- RIF1 (replication timing regulatory factor 1)
- SLC2A1 (solute carrier family 2 member 1)
- SNCA (synuclein alpha)
- VHL (von Hippel-Lindau tumor suppressor)
